# ubq-1

Organism: Caenorhabditis elegans
Source: WormEnrichr library PPI Hubs BioGRID 2018
Set type: interaction partners of the named gene

Genes (11):
thoc-2, dkf-1, rpn-1, hgrs-1, bar-1, dcn-1, ikb-1, cav-1, stam-1, zen-4, grl-1
